Organism: Homo sapiens
Source: Enrichr library lncHUB lncRNA Co-Expression
Set type: genes whose expression correlates most with the named gene across public RNA-seq samples
Resource: https://amp.pharm.mssm.edu/lnchub/

Genes (100):
RAB44, SPDYE2B, ZMYM6, GOLGA8R, MIS18BP1, ZNF852, OCLM, POLG2, PRSS57, C11orf21, ZNF207, MACROH2A1, HNRNPH1, ARRDC5, DNAH1, IRAK3, AGO4, DENND3, KMT2D, GCNT7, ARL17B, SLC22A16, ATP8B4, NPIPB8, RNF24,
NKTR, MGA, AGO3, SPDYE1, BTBD18, RSKR, NPIPB6, CCNL1, INO80D, RASGRP2, GOLGA8O, EBLN2, DOCK2, RPAP2, ADGRE2, GAB3, TSPAN32, TNRC6B, P2RY8, NCKAP1L, CARD8, SPDYE21, KMT2A, ARL17A, LINGO3,
DOCK8, ZNF70, ANKRD61, NPIPB5, SPN, NFE2, GOLGA8H, FAM186B, HSH2D, INPP5D, ZNF169, CSF3R, CCDC62, CNTRL, ITGA4, NPIPB9, NUTM2G, OGT, SPDYE6, PIKFYVE, LRRC37A2, MPO, WDFY2, ATG16L2, TSSK4,
ZNF808, MPHOSPH9, ANKRD36B, RGS18, ARID1B, RC3H1, RGL4, HELB, SPDYE2, FLT3, GAPT, LRRC37A, GOLGA8K, SPDYE9, CCDC200, SPDYE8, ATAD5, GOLGA8Q, TEX52, TEC, SPDYE16, PARVG, CD33, SPDYE5, S100Z

Gene set: TXNDC12-AS1
